Organism: Homo sapiens
Source: Rat Genome Database disease ontology annotations
Evidence codes: ISO sequence orthology

Genes annotated directly (2):
- EGR1 (early growth response 1): ISO PMID:17310878
- SELL (selectin L): ISO PMID:18279101

Disease: Decompression Sickness
A condition occurring as a result of exposure to a rapid fall in ambient pressure. Gases, nitrogen in particular, come out of solution and form bubbles in body fluid and blood. These gas bubbles accumulate in joint spaces and the peripheral circulation impairing tissue oxygenation causing disorientation, severe pain, and potentially death.
Identifier: DOID:9008884
Synonyms: Bends; Caisson Disease; Caisson Diseases
Parent terms: is a Barotrauma
